GO term: negative regulation of proteoglycan biosynthetic process
Species: Rattus norvegicus
Database: Gene Ontology annotations
Description: Any process that stops, prevents or reduces the frequency, rate or extent of the chemical reactions and pathways resulting in the formation of proteoglycans, any glycoprotein in which the carbohydrate units are glycosaminoglycans.
Identifier: GO:1902729
Synonyms: down regulation of proteoglycan anabolism; down regulation of proteoglycan biosynthesis; down regulation of proteoglycan biosynthetic process; down regulation of proteoglycan formation; down regulation of proteoglycan synthesis; down-regulation of proteoglycan anabolism
Parent terms: is a negative regulation of glycoprotein biosynthetic process
Regulates: negatively regulates proteoglycan biosynthetic process
Aspect: biological process
Evidence codes: ISO sequence orthology

Genes annotated directly (1):
- Slc2a10 (solute carrier family 2 member 10): acts upstream of or within, ISO
